Tolterodinum [INN-Latin]
Homo sapiens, DSigDB

Evidence: text mining of abstracts

Genes named with it (1):
- CYP2C8 (cytochrome P450 family 2 subfamily C member 8): PMID 21273733, 22853865, 23292115, 22491151, 20530222, 21352267
